aplasia/hypoplasia of the distal phalanges of the hand
Homo sapiens, Harmonizome dataset HPO Gene-Disease Associations

Absence or underdevelopment of the distal phalanges. (Human Phenotype Ontology, HP_0009835)

Link: http://compbio.charite.de/hpoweb/showterm?id=HP:0009835
Set type: phenotype
Association: gene-phenotype associations by mapping disease genes to disease phenotypes
Measurement: association by data aggregation

Genes (70):
ABCC9 ARHGAP31 ARID1A ARID1B ARSL BCR BMP2 BMPR1B CHST3 CLCN7 COL10A1 COL2A1 COMP CRKL CTSK DOCK6 EDA EDA2R EOGT EVC EVC2 FAM111A FIG4 FLNA GDF5
GGCX GPC3 H19 HOXA13 HOXD13 IFT122 IFT43 IHH JAG1 KCNJ8 KDM5C LMNA MAPK1 MGP NFIX NOG NOTCH1 NOTCH2 PCNT PHF6 PIGV POC1A PTCH1 PTCH2 PTHLH
RBPJ ROR2 RPS6KA3 SETBP1 SMARCA4 SMARCB1 SMARCE1 SOX11 STAMBP SUFU TBC1D24 TBX3 TGFBR2 TRPS1 TRPV4 WDR19 WDR35 WNT7A ZBTB20 ZMPSTE24
